GOBP_MAINTENANCE_OF_TRANSLATIONAL_FIDELITY
Homo sapiens, MSigDB 2026.2.Hs, GO biological process

maintenance of translational fidelity

Exact source: GO:1990145

Members (8):
CDKAL1 GON7 LAGE3 OSGEP RPS12 RPS23 TP53RK TPRKB
